Disease: Myocardial Reperfusion Injury
Species: Homo sapiens
Database: DisGeNET, all sources
UMLS: C0027055
Class: Pathologic Function

Score 0.3 or more (85):
- ADRB1 (adrenoceptor beta 1)
- ATP2A2 (ATPase sarcoplasmic/endoplasmic reticulum Ca2+ transporting 2)
- BAX (BCL2 associated X, apoptosis regulator)
- CASP3 (caspase 3)
- CASP7 (caspase 7)
- CASP8 (caspase 8)
- CASP9 (caspase 9)
- CAT (catalase)
- EDN1 (endothelin 1)
- HIF1A (hypoxia inducible factor 1 subunit alpha)
- HMGB1 (high mobility group box 1)
- ICAM1 (intercellular adhesion molecule 1)
- NOS2 (nitric oxide synthase 2)
- NOS3 (nitric oxide synthase 3)
- PLN (phospholamban)
- CCL2 (C-C motif chemokine ligand 2)
- SELP (selectin P)
- SLC8A1 (solute carrier family 8 member A1)
- SORD (sorbitol dehydrogenase)
- CASP12 (caspase 12 (gene/pseudogene))
- AGT (angiotensinogen)
- ALB (albumin)
- XIAP (X-linked inhibitor of apoptosis)
- ATP1A1 (ATPase Na+/K+ transporting subunit alpha 1)
- CASP1 (caspase 1)
- CYBB (cytochrome b-245 beta chain)
- EPHX2 (epoxide hydrolase 2)
- GJA1 (gap junction protein alpha 1)
- KNG1 (kininogen 1)
- PPARA (peroxisome proliferator activated receptor alpha)
- PTEN (phosphatase and tensin homolog)
- TFRC (transferrin receptor)
- VDAC1 (voltage dependent anion channel 1)
- VEGFA (vascular endothelial growth factor A)
- ADIPOQ (adiponectin, C1Q and collagen domain containing)
- SIRT1 (sirtuin 1)
- DIABLO (diablo IAP-binding mitochondrial protein)
- MIRLET7I (microRNA let-7i)
- MIR10A (microRNA 10a)
- MIR10B (microRNA 10b)
- MIR126 (microRNA 126)
- MIR134 (microRNA 134)
- MIR137 (microRNA 137)
- MIR142 (microRNA 142)
- MIR15A (microRNA 15a)
- MIR181C (microRNA 181c)
- MIR183 (microRNA 183)
- MIR186 (microRNA 186)
- MIR188 (microRNA 188)
- MIR193A (microRNA 193a)
- MIR197 (microRNA 197)
- MIR206 (microRNA 206)
- MIR21 (microRNA 21)
- MIR23B (microRNA 23b)
- MIR27A (microRNA 27a)
- MIR27B (microRNA 27b)
- MIR28 (microRNA 28)
- MIR296 (microRNA 296)
- MIR34C (microRNA 34c)
- MIR330 (microRNA 330)
- MIR331 (microRNA 331)
- MIR335 (microRNA 335)
- MIR337 (microRNA 337)
- MIR346 (microRNA 346)
- MIR369 (microRNA 369)
- MIR196B (microRNA 196b)
- MIR361 (microRNA 361)
- MIR375 (microRNA 375)
- MIR429 (microRNA 429)
- MIR362 (microRNA 362)
- MIR20B (microRNA 20b)
- MIR433 (microRNA 433)
- MIR451A (microRNA 451a)
- MIR452 (microRNA 452)
- MIR376B (microRNA 376b)
- MIR493 (microRNA 493)
- MIR503 (microRNA 503)
- MIR542 (microRNA 542)
- MIR411 (microRNA 411)
- MIR532 (microRNA 532)
- MIR582 (microRNA 582)
- MIR598 (microRNA 598)
- MIR758 (microRNA 758)
- MIR744 (microRNA 744)
- MIR301B (microRNA 301b)

Score 0.1 to 0.3 (141):
- OLR1 (oxidized low density lipoprotein receptor 1)
- ADA (adenosine deaminase)
- ADRB2 (adrenoceptor beta 2)
- GRK2 (G protein-coupled receptor kinase 2)
- AGER (advanced glycosylation end-product specific receptor)
- AGL (amylo-alpha-1,6-glucosidase and 4-alpha-glucanotransferase)
- AGTR1 (angiotensin II receptor type 1)
- AKT1 (AKT serine/threonine kinase 1)
- AKT2 (AKT serine/threonine kinase 2)
- ALDH2 (aldehyde dehydrogenase 2 family member)
- ALOX5 (arachidonate 5-lipoxygenase)
- ANGPT2 (angiopoietin 2)
- ANK1 (ankyrin 1)
- ANK2 (ankyrin 2)
- SLC25A4 (solute carrier family 25 member 4)
- ANXA1 (annexin A1)
- APEX1 (apurinic/apyrimidinic endodeoxyribonuclease 1)
- FAS (Fas cell surface death receptor)
- RHOA (ras homolog family member A)
- ARRB2 (arrestin beta 2)
- ATF3 (activating transcription factor 3)
- ATP2A1 (ATPase sarcoplasmic/endoplasmic reticulum Ca2+ transporting 1)
- ATP5F1D (ATP synthase F1 subunit delta)
- BAD (BCL2 associated agonist of cell death)
- BCL2 (BCL2 apoptosis regulator)
- BCL2L1 (BCL2 like 1)
- BID (BH3 interacting domain death agonist)
- BLK (BLK proto-oncogene, Src family tyrosine kinase)
- BNIP3 (BCL2 interacting protein 3)
- C3 (complement C3)
- C5 (complement C5)
- CAST (calpastatin)
- CASR (calcium sensing receptor)
- CCR5 (C-C motif chemokine receptor 5)
- CNR1 (cannabinoid receptor 1)
- CNR2 (cannabinoid receptor 2)
- CRP (C-reactive protein)
- VCAN (versican)
- ECE1 (endothelin converting enzyme 1)
- EDNRA (endothelin receptor type A)
- EDNRB (endothelin receptor type B)
- ESR1 (estrogen receptor 1)
- GAPDH (glyceraldehyde-3-phosphate dehydrogenase)
- GLRX (glutaredoxin)
- UTS2R (urotensin 2 receptor)
- CXCL1 (C-X-C motif chemokine ligand 1)
- CXCL2 (C-X-C motif chemokine ligand 2)
- PDIA3 (protein disulfide isomerase family A member 3)
- GSK3B (glycogen synthase kinase 3 beta)
- GSR (glutathione-disulfide reductase)
- H2AX (H2A.X variant histone)
- HMOX1 (heme oxygenase 1)
- HSPA5 (heat shock protein family A (Hsp70) member 5)
- TNC (tenascin C)
- IL1A (interleukin 1 alpha)
- IL1B (interleukin 1 beta)
- IL6 (interleukin 6)
- IL10 (interleukin 10)
- IL17A (interleukin 17A)
- IL18 (interleukin 18)
- IRAK1 (interleukin 1 receptor associated kinase 1)
- JAK2 (Janus kinase 2)
- KCNJ8 (potassium inwardly rectifying channel subfamily J member 8)
- LEP (leptin)
- LEPR (leptin receptor)
- LUM (lumican)
- SMAD3 (SMAD family member 3)
- SMAD4 (SMAD family member 4)
- MB (myoglobin)
- MDM2 (MDM2 proto-oncogene)
- MKI67 (marker of proliferation Ki-67)
- MMP1 (matrix metallopeptidase 1)
- MMP2 (matrix metallopeptidase 2)
- MYD88 (MYD88 innate immune signal transduction adaptor)
- NUCLEOLIN (nucleolin multifunctional protein)
- NDUFS1 (NADH:ubiquinone oxidoreductase core subunit S1)
- NFKBIA (NFKB inhibitor alpha)
- NPPB (natriuretic peptide B)
- NPPC (natriuretic peptide C)
- NPR3 (natriuretic peptide receptor 3)
- NPY1R (neuropeptide Y receptor Y1)
- OPRD1 (opioid receptor delta 1)
- OXT (oxytocin/neurophysin I prepropeptide)
- SERPINE1 (serpin family E member 1)
- PAWR (pro-apoptotic WT1 regulator)
- PECAM1 (platelet and endothelial cell adhesion molecule 1)
- PLCD1 (phospholipase C delta 1)
- PLD2 (phospholipase D2)
- PPARD (peroxisome proliferator activated receptor delta)
- PRKCB (protein kinase C beta)
- PRKCD (protein kinase C delta)
- PRKG1 (protein kinase cGMP-dependent 1)
- MAPK1 (mitogen-activated protein kinase 1)
- MAPK3 (mitogen-activated protein kinase 3)
- MAPK8 (mitogen-activated protein kinase 8)
- PTGER3 (prostaglandin E receptor 3)
- PTGS2 (prostaglandin-endoperoxide synthase 2)
- RAP1A (RAP1A, member of RAS oncogene family)
- RELA (RELA proto-oncogene, NF-kB subunit)
- S100B (S100 calcium binding protein B)
- CXCL6 (C-X-C motif chemokine ligand 6)
- SFRP2 (secreted frizzled related protein 2)
- SHH (sonic hedgehog signaling molecule)
- SLC2A1 (solute carrier family 2 member 1)
- SLC2A4 (solute carrier family 2 member 4)
- SLC9A1 (solute carrier family 9 member A1)
- SOD1 (superoxide dismutase 1)
- STAT1 (signal transducer and activator of transcription 1)
- STAT3 (signal transducer and activator of transcription 3)
- SUV39H1 (SUV39H1 histone lysine methyltransferase)
- TEK (TEK receptor tyrosine kinase)
- TGFB1 (transforming growth factor beta 1)
- THBS1 (thrombospondin 1)
- TIMP4 (TIMP metallopeptidase inhibitor 4)
- TLR2 (toll like receptor 2)
- TLR4 (toll like receptor 4)
- TNF (tumor necrosis factor)
- TP53 (tumor protein p53)
- TXN (thioredoxin)
- UCN (urocortin)
- UCP2 (uncoupling protein 2)
- UCP3 (uncoupling protein 3)
- VCAM1 (vascular cell adhesion molecule 1)
- XDH (xanthine dehydrogenase)
- BTG2 (BTG anti-proliferation factor 2)
- MBL1P (mannose binding lectin 1, pseudogene)
- BECN1 (beclin 1)
- FADD (Fas associated via death domain)
- CFLAR (CASP8 and FADD like apoptosis regulator)
- AIFM1 (apoptosis inducing factor mitochondria associated 1)
- MFN2 (mitofusin 2)
- SH2B3 (SH2B adaptor protein 3)
- PROCR (protein C receptor)
- UTS2 (urotensin 2)
- HRH3 (histamine receptor H3)
- KLRK1 (killer cell lectin like receptor K1)
- TXN2 (thioredoxin 2)
- ANKRD1 (ankyrin repeat domain 1)
- MAP1LC3A (microtubule associated protein 1 light chain 3 alpha)
- MIR1-2 (microRNA 1-2)
- MIR26A1 (microRNA 26a-1)
